embryonic skeletal limb joint morphogenesis
Homo sapiens, Gene Ontology annotations

The process, occurring in the embryo, in which the anatomical structures of a skeletal limb joint are generated and organized. A skeletal limb joint is the connecting structure between the bones of a limb.

Identifier: GO:0036023
Parent terms: is a limb joint morphogenesis; is a embryonic skeletal joint morphogenesis; part of embryonic limb morphogenesis
Aspect: biological process
Evidence codes: IEA electronic annotation; ISS sequence or structural similarity

Genes annotated directly (3):
- CTNNB1 (catenin beta 1): involved in, ISS; IEA
- OSR2 (odd-skipped related transciption factor 2): involved in, ISS
- OSR1 (odd-skipped related transcription factor 1): involved in, ISS; IEA
